3b,12b-Dihydroxy-5b-cholanoic acid
Homo sapiens, Harmonizome dataset HMDB Metabolites of Enzymes

Link: http://www.hmdb.ca/metabolites/HMDB02585
Set type: metabolite
Association: protein-metabolite associations by manual literature curation
Measurement: association by literature curation

Genes (9):
- SLCO1A2 (solute carrier organic anion transporter family member 1A2)
- SLC10A2 (solute carrier family 10 member 2)
- SLCO1B1 (solute carrier organic anion transporter family member 1B1)
- FABP6 (fatty acid binding protein 6)
- SLCO4A1 (solute carrier organic anion transporter family member 4A1)
- ABCC3 (ATP binding cassette subfamily C member 3)
- ABCB11 (ATP binding cassette subfamily B member 11)
- SLC10A1 (solute carrier family 10 member 1)
- SLCO1B3 (solute carrier organic anion transporter family member 1B3)
